Phenotype: abnormal depression-related behavior
Species: Mus musculus
Database: Mouse Genome Informatics, Mammalian Phenotype annotations of single-gene genotypes
Description: responses to a stressful situation or stimulus, or failure to seek pleasurable stimuli
Identifier: MP:0003360
Synonyms: abnormal depression-related behaviour
Parent terms: is a abnormal emotion/affect behavior
Child terms with annotated genes: abnormal coping response (66); decreased depression-related behavior (44); increased depression-related behavior (75)

Genes whose perturbation gives this phenotype (36):
- Kcnh1 (potassium voltage-gated channel, subfamily H (eag-related), member 1): Kcnh1<tm1Lex>/Kcnh1<tm1Lex>
- Ptprg (protein tyrosine phosphatase receptor type G): Ptprg<Gt(OST142086)Lex>/Ptprg<Gt(OST142086)Lex> PMID:23029056; Ptprg<tm1.1Lex>/Ptprg<tm1.1Lex> PMID:23029056
- Hcrtr1 (hypocretin (orexin) receptor 1): Hcrtr1<tm1Mmsc>/Hcrtr1<tm1Mmsc> PMID:21377495
- Ube3a (ubiquitin protein ligase E3A): Ube3a<tm1Yelg>/Ube3a<+> PMID:25866966
- Pex5l (peroxisomal biogenesis factor 5-like): Pex5l<tm1.1Chet>/Pex5l<tm1.1Chet> PMID:21593326
- Chdh (choline dehydrogenase): Chdh<em1Rmps>/Chdh<em1Rmps> PMID:31255657
- Mplkip (M-phase specific PLK1 intereacting protein): Mplkip<em2Nimo>/Mplkip<em2Nimo> PMID:37369199
- Haao (3-hydroxyanthranilate 3,4-dioxygenase): Haao<tm1a(KOMP)Wtsi>/Haao<tm1a(KOMP)Wtsi> PMID:27754481
- Adcy7 (adenylate cyclase 7): Adcy7<tm1Btab>/Adcy7<+> PMID:17135423
- Smpd1 (sphingomyelin phosphodiesterase 1, acid lysosomal): Smpd1<tm1Esc>/Smpd1<tm1Esc> PMID:23770692
- Sppl3 (signal peptide peptidase 3): Sppl3<Gt(OST279815)Lex>/Sppl3<Gt(OST279815)Lex> PMID:20562862
- Dolk (dolichol kinase): Dolk<tm1Lex>/Dolk<+>
- Snord115 (small nucleolar RNA, C/D Box 115 cluster): Snord115<em1Jcav>/Snord115<+> PMID:33016258
- Adcy3 (adenylate cyclase 3): Adcy3<tm1Drs>/Adcy3<tm1Drs> PMID:26868444
- Hcn2 (hyperpolarization-activated, cyclic nucleotide-gated K+ 2): Hcn2<ap>/Hcn2<ap> PMID:21593326
- Caskin1 (CASK interacting protein 1): Caskin1<tm1.1Tayk>/Caskin1<tm1.1Tayk> PMID:30359304
- Ifngr1 (interferon gamma receptor 1): Ifngr1<tm1Agt>/Ifngr1<tm1Agt> PMID:19339614
- Maoa (monoamine oxidase A): Maoa<Tg(H2-K1-Ifnb1)8Seif>/Y PMID:7792602; Maoa<Tg(H2-K1-Ifnb1)8Seif>/? PMID:7792602
- Fosb (Fos B proto-oncogene, AP-1 transcription factor subunit): Fosb<tm2.1Yun>/Fosb<tm2.1Yun> PMID:21679928
- Hcrtr2 (hypocretin (orexin) receptor 2): Hcrtr2<tm1Tesc>/Hcrtr2<tm1Tesc> PMID:21377495
- S100a10 (S100 calcium binding protein A10 (calpactin)): S100a10<tm1Pggd>/S100a10<tm1Pggd> PMID:16400147
- Hprt1 (hypoxanthine phosphoribosyltransferase 1): Hprt1<tm1.1(CAG-Smpd1)Jhkh>/Hprt1<+> PMID:23770692
- Usp46 (ubiquitin specific peptidase 46): Usp46<CS>/Usp46<CS> PMID:19465912; Usp46<Gt(pU17)1Imeg>/Usp46<Gt(pU17)1Imeg> PMID:22720038
- Dusp1 (dual specificity phosphatase 1): Dusp1<tm1Brv>/Dusp1<tm1Brv> PMID:20953200
- Asah1 (N-acylsphingosine amidohydrolase 1): Asah1<tm1.1Jhkh>/Asah1<tm1.1Jhkh> PMID:23770692
- Pth2r (parathyroid hormone 2 receptor): Pth2r<tm1.1Tbu>/Pth2r<tm1.1Tbu> PMID:28890271
- Hcn1 (hyperpolarization activated cyclic nucleotide gated potassium channel 1): Hcn1<tm2Kndl>/Hcn1<tm2Kndl> PMID:21593326
- Grin2a (glutamate receptor, ionotropic, NMDA2A (epsilon 1)): Grin2a<tm1.1Tnkw>/Grin2a<tm1.1Tnkw> PMID:19834457
- Ptgfrn (prostaglandin F2 receptor negative regulator): Ptgfrn<Gt(OST437383)Lex>/Ptgfrn<Gt(OST437383)Lex>
- tmgc57: tmgc57/tmgc57
- Gabrd (gamma-aminobutyric acid (GABA) A receptor, subunit delta): Gabrd<tm1Geh>/Gabrd<tm1Geh> PMID:18667149
- Cnr1 (cannabinoid receptor 1): Cnr1<tm1Map>/Cnr1<tm1Map> PMID:11823890
- Trhr2 (thyrotropin releasing hormone receptor 2): Trhr2<tm1Gemc>/Trhr2<tm1Gemc> PMID:19078951
- Morc1 (microrchidia 1): Morc1<Tg(Tyr)1Az>/Morc1<Tg(Tyr)1Az> PMID:26275923
- Thop1 (thimet oligopeptidase 1): Thop1<Gt(CSG163)Byg>/Thop1<Gt(CSG163)Byg> PMID:31431000
- Stx1a (syntaxin 1A (brain)): Stx1a<tm1Migar>/Stx1a<+> PMID:24136198

Further genes annotated to more specific terms (124):
Ppp1r9b Adra2c Disc1 Zfp521 Slc6a4 St3gal4 B3gnt2 Maged1 Tafa2 Cacna1c Lrtm2 Pde1b Setd1a Ca1 Mta3 Trhr Oprd1 Entpd1 Htr1a Crtc1 Mysm1 Slc18a2 Jup Nos1 Tac1
Ptprt Fam161a Atp1a2 Il6 Hgs Gnpat Phf8 Chst3 Hnf4g Afm Mag Tnnc1 Grin2b Glo1 Tsc2 Serpina6 Gabbr2 Tnf Qrfp Zfp715 Frzb Iglon5 Fam3d Camk2a Rrp8
Bdnf Kmo Htr2c Pawr Epc1 Ccdc141 Drd1 Gabbr1 Dhrs4 Uchl1 Clvs1 Kmt2d P2rx7 Fzd3 Vrk2 Slc12a6 Miga2 Gad2 Wfs1 Ppargc1a Lmtk3 Dntt Zfyve27 Hdac4 Rln3
Cmya5 Pitx3 Med18 Dgkh tmgc10 Tafa5 Gpr158 Ncald Oprm1 B3galt2 Hivep2 Csf1r Asxl1 Parp8 Arhgef10 Adad2 tmgc30 Crhr2 Elmod1 Sigmar1 Dlk2 Pdlim5 Rnf180 Fgf13 Gsk3b
Slitrk1 Adgrb2 Slc24a3 Fkbp5 Cer1 Garem2 Dgcr8 Csmd1 Zzef1 Per3 Slc17a7 Sirpa Cd47 Slc6a2 tmgc8 Pcdh17 Tph2 Pianp Elof1 Slc17a5 Ttll7 Slitrk2 Nr4a2 Gpr26
